Organism: Aspergillus nidulans FGSC A4
Source: Gene Ontology annotations
Aspect: biological process
Evidence codes: IBA biological aspect of ancestor; IEA electronic annotation

Genes annotated directly (4):
- ANIA_00874 (polynucleotide adenylyltransferase PAP1): involved in, IEA
- pfs2: involved in, IEA
- rna14 (cleavage polyadenylation factor subunit RNA14): involved in, IBA
- ssuA (RNA polymerase II subunit A C-terminal domain phosphatase): involved in, IBA

GO term: co-transcriptional mRNA 3'-end processing, cleavage and polyadenylation pathway
Any process involved in transcription termination-coupled 3' processing of RNA polymerase II mRNA transcripts by the 3' end cleavage and addition of a poly(A) tail.
Identifier: GO:0180010
Synonyms: cotranscriptional 3' processing of RNA polymerase II mRNA transcripts
Parent terms: is a mRNA 3'-end processing; is a co-transcriptional RNA 3'-end processing, cleavage and polyadenylation pathway
